membrane depolarization during AV node cell action potential
Homo sapiens, miEAA, miRPathDB GO Biological process mature

microRNAs (6):
hsa-miR-208b-3p, hsa-miR-450a-2-3p, hsa-miR-2110, hsa-miR-3150a-3p, hsa-miR-208a-3p, hsa-miR-6763-5p
